GO term: triglyceride metabolic process
Species: Rattus norvegicus
Database: Gene Ontology annotations
Description: The chemical reactions and pathways involving triglyceride, any triester of glycerol. The three fatty acid residues may all be the same or differ in any permutation. Triglycerides are important components of plant oils, animal fats and animal plasma lipoproteins.
Identifier: GO:0006641
Synonyms: triacylglycerol metabolic process; triacylglycerol metabolism; triglyceride metabolism
Parent terms: is a acylglycerol metabolic process
Child terms with annotated genes: triglyceride mobilization (6); triglyceride biosynthetic process (24); triglyceride catabolic process (19); triglyceride acyl-chain remodeling (1)
Aspect: biological process
Evidence codes: IBA biological aspect of ancestor; IDA direct assay; IEA electronic annotation; IMP mutant phenotype; ISO sequence orthology; ISS sequence or structural similarity

Genes annotated directly (19):
- Cd36l1 (CD36 molecule like 1): involved in, IMP PMID:15331529
- Apoa5 (apolipoprotein A5): acts upstream of or within, ISO | involved in, ISO
- Lipc (lipase C, hepatic type): involved in, IDA PMID:10734075
- Gykl1 (glycerol kinase-like 1): involved in, IBA
- Apoc1 (apolipoprotein C1): acts upstream of or within, ISO | involved in, IBA
- Fitm2 (fat storage-inducing transmembrane protein 2): involved in, ISS; IEA; ISO
- Scd (stearoyl-CoA desaturase): involved in, IEA; ISO
- Apoe (apolipoprotein E): involved in, ISO
- Apoc3 (apolipoprotein C3): acts upstream of or within, ISO | involved in, ISO
- Cyp2e1 (cytochrome P450, family 2, subfamily e, polypeptide 1): involved in, IMP PMID:20116195
- Cpt1a (carnitine palmitoyltransferase 1A): involved in, IMP PMID:18349115
- Cd36 (CD36 molecule): involved in, IMP PMID:15331529
- Plaat3 (phospholipase A and acyltransferase 3): involved in, ISS; ISO
- Lmf1 (lipase maturation factor 1): involved in, ISO
- Lpl (lipoprotein lipase): involved in, IEA; ISO
- LOC134486712 (platelet glycoprotein 4-like): involved in, IMP PMID:15331529
- Sel1l (SEL1L adaptor subunit of SYVN1 ubiquitin ligase): involved in, ISS; ISO
- Gk (glycerol kinase): involved in, IBA; ISO
- Apobr (apolipoprotein B receptor): acts upstream of or within, ISO | involved in, IBA

Genes annotated directly: acts upstream of or within, ISO (27):
- Apobec1 (apolipoprotein B mRNA editing enzyme catalytic subunit 1)
- Apof (apolipoprotein F)
- Arv1 (ARV1 fatty acid homeostasis modulator)
- Blvra (biliverdin reductase A)
- Cat (catalase)
- Cav1 (caveolin 1)
- Cav3 (caveolin 3)
- Dbi (diazepam binding inhibitor, acyl-CoA binding protein)
- Fabp1 (fatty acid binding protein 1)
- G6pc1 (glucose-6-phosphatase catalytic subunit 1)
- Gpam (glycerol-3-phosphate acyltransferase, mitochondrial)
- Gpat4 (glycerol-3-phosphate acyltransferase 4)
- Gpr146 (G protein-coupled receptor 146)
- Gpr82 (G protein-coupled receptor 82)
- Gpx1 (glutathione peroxidase 1)
- Insig1 (insulin induced gene 1)
- Insig2 (insulin induced gene 2)
- Lipa (lipase A, lysosomal acid type)
- Mecp2 (methyl CpG binding protein 2)
- Mir423 (microRNA 423)
- Mttp (microsomal triglyceride transfer protein)
- Nkx2-3 (NK2 homeobox 3)
- Pcsk9 (proprotein convertase subtilisin/kexin type 9)
- Ptpn11 (protein tyrosine phosphatase, non-receptor type 11)
- Scp2 (sterol carrier protein 2)
- Slc22a4 (solute carrier family 22 member 4)
- Tnxb (tenascin XB)

Further genes annotated to more specific terms (35):
Acsl1, Acsl4, Acsl6, Agmo, Agpat2, Apob, Cps1, Ddhd2, Dgat1, Dgat2, Fabp2, Fabp4, Gpat2, Gpat3, Gpihbp1, Il6st, Lipe, Lipg, Lpgat1, Lpin1, Lpin2, Mgll, Mogat1, Mogat2, Mogat3,
Plb1, Pnlip, Pnliprp1, Pnliprp2, Pnpla1, Pnpla2, Pnpla3, Sirt1, Slc27a5, Tmem68
